GO term: cerebellar granule cell precursor tangential migration
Species: Gallus gallus
Database: Gene Ontology annotations
Description: The early migration of granule cell precursors in which cells move orthogonal to the direction of radial migration and ultimately cover the superficial zone of the cerebellar primordium.
Identifier: GO:0021935
Parent terms: is a hindbrain tangential cell migration
Aspect: biological process
Evidence codes: IEA electronic annotation

Genes annotated directly (1):
- TTBK2 (tau tubulin kinase 2): involved in, IEA
